# BMF

Organism: Homo sapiens
Source: Harmonizome dataset Pathway Commons Protein-Protein Interactions
Set type: interacting protein
Association: protein-protein associations from low-throughput or high-throughput protein-protein interaction data
Measurement: association by data aggregation

Bcl2 modifying factor. The protein encoded by this gene belongs to the BCL2 protein family. BCL2 family members form hetero- or homodimers and act as anti- or pro-apoptotic regulators that are involved in a wide variety of cellular activities. This protein contains a single BCL2 homology domain 3 (BH3), and has been shown to bind BCL2 proteins and function as an apoptotic activator. This protein is found to be sequestered to myosin V motors by its association with dynein light chain 2, which may be important for sensing intracellular damage and triggering apoptosis. Alternatively spliced transcript variants encoding different isoforms have been identified. [provided by RefSeq, Jul 2008] (NCBI Entrez Gene Database, 90427)

Genes (14):
CXCL9, BCL2A1, MAPK8, BCL2L1, MCL1, DYNLL1, BCL2L2-PABPN1, NNMT, BAG3, DYNLL2, TCF12, MYO5A, BCL2, MAPK1

Link: http://www.ncbi.nlm.nih.gov/gene/90427
